# sfrp1

Organism: Homo sapiens
Source: Harmonizome dataset GeneRIF Biological Term Annotations
Set type: biological term
Association: gene-biological term associations from literature-supported statements describing functions of genes
Measurement: association by literature curation

secreted frizzled-related protein 1. This gene encodes a member of the SFRP family that contains a cysteine-rich domain homologous to the putative Wnt-binding site of Frizzled proteins. Members of this family act as soluble modulators of Wnt signaling; epigenetic silencing of SFRP genes leads to deregulated activation of the Wnt-pathway which is associated with cancer. This gene may also be involved in determining the polarity of photoreceptor cells in the retina. [provided by RefSeq, Sep 2009] (NCBI Entrez Gene Database, 6422)

Genes (30):
SFRP4 TNFSF10 SERP1 ATR AKT1 FRZB CTNNB1 TCF7 WIF1 RAC1 SFRP5 SHH SFRP2 GSK3B ZEB2 MYC MIR1260B FZD7 SMAD4 WWTR1 DKK1 DKK3 WNT5A LEF1 SOX17
WNT3A FZD4 MAP1LC3A WNT1 SFRP1
